Organism: Homo sapiens
Source: KEA3, Cheng.PPI library
Content: binding partners compiled by Cheng and colleagues

Interacting proteins (8):
- CDK5 (cyclin dependent kinase 5)
- TLN2 (talin 2)
- LRP2 (LDL receptor related protein 2)
- HDHD2 (haloacid dehalogenase like hydrolase domain containing 2)
- AP1B1 (adaptor related protein complex 1 subunit beta 1)
- BTK (Bruton tyrosine kinase)
- ARF6 (ARF GTPase 6)
- AP2B1 (adaptor related protein complex 2 subunit beta 1)

Kinase: PIP5K1C (phosphatidylinositol-4-phosphate 5-kinase type 1 gamma)
